Organism: Xenopus laevis
Source: Gene Ontology annotations
Aspect: biological process
Evidence codes: IEA electronic annotation; ISS sequence or structural similarity

Genes annotated directly (1):
- atpsckmt.S (ATP synthase c subunit lysine N-methyltransferase S homeolog): acts upstream of or within, ISS; IEA

GO term: regulation of mitochondrial ATP synthesis coupled proton transport
Any process that modulates the frequency, rate or extent of mitochondrial ATP synthesis coupled proton transport.
Identifier: GO:1905706
Parent terms: is a regulation of ATP biosynthetic process
Regulates: regulates proton motive force-driven mitochondrial ATP synthesis
